HP_LEUKOCORIA
Homo sapiens, MSigDB 2026.2.Hs, Human Phenotype Ontology

Leukocoria. An abnormal white reflection from the pupil rather than the usual black reflection. [https://orcid.org/0000-0002-0736-9199]

Exact source: HP:0000555

Members (10):
TINF2, NDP, GNA11, FZD4, ARL6IP6, ATOH7, LRP5, SPOUT1, ITPR1, RB1
